L-772,405
Homo sapiens, Probes & Drugs

Targets (5):
- HTR1A (5-hydroxytryptamine receptor 1A): agonist; biochemical pActivity 7.2; cellular pActivity 7.18
- HTR1B (5-hydroxytryptamine receptor 1B): agonist; biochemical pActivity 6.8; cellular pActivity 6.78
- HTR1D (5-hydroxytryptamine receptor 1D): antagonist; biochemical pActivity 9.0; cellular pActivity 9.05
- HTR2A (5-hydroxytryptamine receptor 2A): cellular pActivity 5.96
- HTR7 (5-hydroxytryptamine receptor 7): cellular pActivity 6.27
